calcidiol 1-monooxygenase activity
Bos taurus, Gene Ontology annotations

Catalysis of the reaction: calcidiol + H+ + NADPH + O2 = calcitriol + H2O + NADP+.

Identifier: GO:0004498
Synonyms: 25-hydroxy vitamin D3 1-alpha-hydroxylase activity; 25-hydroxycholecalciferol 1-hydroxylase activity; calcidiol,NADPH:oxygen oxidoreductase (1-hydroxylating)
Parent terms: is a oxidoreductase activity, acting on paired donors, with incorporation or reduction of molecular oxygen, reduced iron-sulfur protein as one donor, and incorporation of one atom of oxygen
Aspect: molecular function
Evidence codes: IBA biological aspect of ancestor; IEA electronic annotation

Genes annotated directly (1):
- CYP27B1 (cytochrome P450 family 27 subfamily B member 1): enables, IBA; IEA
